Phenotype: Arrhythmia
Organism: Homo sapiens
Source: Human Phenotype Ontology gene annotations
Further genes annotated only to more specific terms: 318
Any cardiac rhythm other than the normal sinus rhythm. Such a rhythm may be either of sinus or ectopic origin and either regular or irregular. An arrhythmia may be due to a disturbance in impulse formation or conduction or both.
Identifier: HP:0011675
Synonyms: Abnormal heart rate; Arrhythmias; Cardiac arrhythmia; Cardiac arrhythmias; Cardiac rhythm disturbances; Heart rhythm disorders
Parent terms: is a Abnormality of cardiovascular system electrophysiology
Child terms with annotated genes: Tachycardia (170); Bradycardia (100); Cardiac arrest (163); Palpitations (107); Ventricular arrhythmia (138); Supraventricular arrhythmia (133); Abnormal electrophysiology of sinoatrial node origin (81); Abnormal heart rate variability (26)

Genes with this phenotype in their diseases (239):
- TAF1A: Familial isolated dilated cardiomyopathy (ORPHA:154, frequent)
- MT-TF: MELAS syndrome (OMIM:540000)
- TRPM4: progressive familial heart block type IB (OMIM:604559); Hereditary progressive cardiac conduction defect (ORPHA:871, frequent)
- FHL1: X-linked myopathy with postural muscle atrophy (OMIM:300696, 1/9)
- SYNE2: Emery-Dreifuss muscular dystrophy 5, autosomal dominant (OMIM:612999)
- CPT2: carnitine palmitoyl transferase II deficiency, neonatal form (OMIM:608836); Carnitine palmitoyl transferase II deficiency, severe infantile form (ORPHA:228305, occasional); Carnitine palmitoyl transferase II deficiency, neonatal form (ORPHA:228308, frequent)
- PTPN11: Noonan syndrome with multiple lentigines (ORPHA:500, very frequent); Noonan syndrome (ORPHA:648, frequent)
- JKAMP: neurodevelopmental disorder with seizures and impaired intellectual and language development (OMIM:621533, 1/1)
- OBSCN: Genetic recurrent myoglobinuria (ORPHA:99845, occasional)
- GJA1 (gap junction protein alpha 1): Oculodentodigital dysplasia (ORPHA:2710, occasional); oculodentodigital dysplasia (OMIM:164200, occasional)
- GPC3: Simpson-Golabi-Behmel syndrome type 1 (OMIM:312870)
- SCNN1B: Generalized pseudohypoaldosteronism type 1 (ORPHA:171876, occasional); Liddle syndrome (ORPHA:526, very frequent)
- NDUFB11 (NADH:ubiquinone oxidoreductase subunit B11): linear skin defects with multiple congenital anomalies 1 (OMIM:309801); Microphthalmia with linear skin defects syndrome (ORPHA:2556, frequent)
- MT-TC: MELAS syndrome (OMIM:540000)
- CSRP3: Familial isolated dilated cardiomyopathy (ORPHA:154, frequent)
- ACADVL: Very long chain acyl-CoA dehydrogenase deficiency (ORPHA:26793, very rare)
- HDAC4: 2q37 microdeletion syndrome (OMIM:600430, occasional)
- SOX10: Peripheral demyelinating neuropathy-central dysmyelinating leukodystrophy-Waardenburg syndrome-Hirschsprung disease (ORPHA:163746, occasional)
- MYBPC3: Familial isolated dilated cardiomyopathy (ORPHA:154, frequent)
- NRAP (nebulin related anchoring protein): Familial isolated dilated cardiomyopathy (ORPHA:154, frequent)
- NPPA: Isolated atrial standstill (ORPHA:1344, frequent)
- GLA: Fabry disease (OMIM:301500); Fabry disease (ORPHA:324, occasional)
- SCN2A: Alternating hemiplegia of childhood (ORPHA:2131, very rare)
- SLC19A2: thiamine-responsive megaloblastic anemia syndrome (OMIM:249270)
- PLN (phospholamban): Familial isolated dilated cardiomyopathy (ORPHA:154, frequent)
- DSG2 (desmoglein 2): Familial isolated dilated cardiomyopathy (ORPHA:154, frequent)
- PRTN3: Granulomatosis with polyangiitis (ORPHA:900, occasional)
- GPR101: Acromegaly (ORPHA:963, occasional)
- ETFDH: multiple acyl-CoA dehydrogenase deficiency (OMIM:231680)
- GET3: Familial isolated dilated cardiomyopathy (ORPHA:154, frequent)
- MEFV: Familial Mediterranean fever (ORPHA:342, occasional)
- HCCS: linear skin defects with multiple congenital anomalies 1 (OMIM:309801); Microphthalmia with linear skin defects syndrome (ORPHA:2556, frequent)
- FKTN: Familial isolated dilated cardiomyopathy (ORPHA:154, frequent)
- TDP2: spinocerebellar ataxia, autosomal recessive 23 (OMIM:616949)
- PEX16: Infantile Refsum disease (ORPHA:772, occasional)
- WAS: Wiskott-Aldrich syndrome (ORPHA:906, frequent)
- TTPA: Ataxia with vitamin E deficiency (ORPHA:96, occasional)
- PPCS: Familial isolated dilated cardiomyopathy (ORPHA:154, frequent)
- GATA6: Atrial septal defect, ostium secundum type (ORPHA:99103, occasional)
- CAP2: Familial isolated dilated cardiomyopathy (ORPHA:154, frequent)
- BMP6: Symptomatic form of HFE-related hemochromatosis (ORPHA:465508, very rare)
- GDAP1: Autosomal dominant Charcot-Marie-Tooth disease type 2K (ORPHA:99944, frequent)
- CASR: Autosomal dominant hypocalcemia (ORPHA:428, frequent)
- JPH2: Familial isolated dilated cardiomyopathy (ORPHA:154, frequent)
- MT-CYB: MELAS syndrome (OMIM:540000); Leber hereditary optic neuropathy (ORPHA:104, occasional); Leber hereditary optic neuropathy (OMIM:535000)
- ANKRD1: Familial isolated dilated cardiomyopathy (ORPHA:154, frequent)
- JUP: Naxos disease (ORPHA:34217, very frequent)
- DES: Familial isolated dilated cardiomyopathy (ORPHA:154, frequent)
- TLL1: Atrial septal defect, ostium secundum type (ORPHA:99103, occasional)
- PEX6: Deafness-enamel hypoplasia-nail defects syndrome (ORPHA:3220, frequent); Infantile Refsum disease (ORPHA:772, occasional)
- CTLA4: Granulomatosis with polyangiitis (ORPHA:900, occasional)
- PIK3CA: Megalencephaly-capillary malformation-polymicrogyria syndrome (ORPHA:60040, occasional)
- ATP5F1E: Isolated ATP synthase deficiency (ORPHA:254913, frequent)
- VHL: Von Hippel-Lindau disease (ORPHA:892, occasional)
- FBXL4: mitochondrial DNA depletion syndrome 13 (OMIM:615471, occasional)
- RIT1: Noonan syndrome (ORPHA:648, frequent)
- TWNK (twinkle mtDNA helicase): Autosomal dominant progressive external ophthalmoplegia (ORPHA:254892, occasional); progressive external ophthalmoplegia with mitochondrial DNA deletions, autosomal dominant 3 (OMIM:609286, occasional)
- CBL: Noonan syndrome (ORPHA:648, frequent)
- MT-TH: MELAS syndrome (OMIM:540000)
- CACNA1A: Alternating hemiplegia of childhood (ORPHA:2131, very rare)
- HLA-DPB1: Granulomatosis with polyangiitis (ORPHA:900, occasional)
- ETFB: multiple acyl-CoA dehydrogenase deficiency (OMIM:231680)
- PSEN1: Familial isolated dilated cardiomyopathy (ORPHA:154, frequent)
- PHOX2B: Hirschsprung disease-ganglioneuroblastoma syndrome (ORPHA:2151, very frequent)
- HSPG2: Schwartz-Jampel syndrome (ORPHA:800, occasional)
- MT-ND4L: Leber hereditary optic neuropathy (ORPHA:104, occasional); Leber hereditary optic neuropathy (OMIM:535000)
- MT-TS1: MELAS syndrome (OMIM:540000)
- HAND2: Familial isolated dilated cardiomyopathy (ORPHA:154, frequent)
- FHL2: Familial isolated dilated cardiomyopathy (ORPHA:154, frequent)
- TNNI3: Familial isolated dilated cardiomyopathy (ORPHA:154, frequent)
- PCCA: Propionic acidemia (ORPHA:35, frequent)
- GPX4: spondylometaphyseal dysplasia, Sedaghatian type (OMIM:250220); Spondylometaphyseal dysplasia, Sedaghatian type (ORPHA:93317, very frequent)
- NEXN: Familial isolated dilated cardiomyopathy (ORPHA:154, frequent)
- LAMA4: Familial isolated dilated cardiomyopathy (ORPHA:154, frequent)
- WIPI2: intellectual developmental disorder with short stature and variable skeletal anomalies (OMIM:618453)
- PEX14: Infantile Refsum disease (ORPHA:772, occasional)
- PEX19: Infantile Refsum disease (ORPHA:772, occasional)
- NKX2-5: Atrial septal defect-atrioventricular conduction defects syndrome (ORPHA:1479, very frequent); Hereditary progressive cardiac conduction defect (ORPHA:871, frequent); Atrial septal defect, ostium secundum type (ORPHA:99103, occasional)
- ACTC1: Familial isolated dilated cardiomyopathy (ORPHA:154, frequent); Atrial septal defect, ostium secundum type (ORPHA:99103, occasional)
- MT-ATP8: Isolated ATP synthase deficiency (ORPHA:254913, frequent)
- SDHA: Familial isolated dilated cardiomyopathy (ORPHA:154, frequent); Carney triad (ORPHA:139411, occasional)
- ERCC6: Cockayne syndrome type 2 (OMIM:133540)
- MT-ND5 (mitochondrially encoded NADH dehydrogenase 5): MELAS syndrome (OMIM:540000); Leber hereditary optic neuropathy (ORPHA:104, occasional); Leber hereditary optic neuropathy (OMIM:535000)
- MYH7 (myosin heavy chain 7): Familial isolated dilated cardiomyopathy (ORPHA:154, frequent); Ebstein malformation of the tricuspid valve (ORPHA:1880, frequent); hypertrophic cardiomyopathy 1 (OMIM:192600)
- PTPN22: Giant cell arteritis (ORPHA:397, occasional); Granulomatosis with polyangiitis (ORPHA:900, occasional)
- ETFA: multiple acyl-CoA dehydrogenase deficiency (OMIM:231680)
- PSMB8: proteasome-associated autoinflammatory syndrome 1 (OMIM:256040, 2/3)
- MT-TW: MELAS syndrome (OMIM:540000)
- CAV3 (caveolin 3): hypertrophic cardiomyopathy 1 (OMIM:192600)
- GATAD1: Familial isolated dilated cardiomyopathy (ORPHA:154, frequent)
- PEX13: Infantile Refsum disease (ORPHA:772, occasional)
- CPT1A: Carnitine palmitoyl transferase 1A deficiency (ORPHA:156, occasional); carnitine palmitoyl transferase 1A deficiency (OMIM:255120)
- PNPLA2: Primary triglyceride deposit cardiomyovasculopathy (ORPHA:565612, frequent)
- PHYH: adult Refsum disease (OMIM:266500)
- BAG3 (BAG cochaperone 3): Familial isolated dilated cardiomyopathy (ORPHA:154, frequent)
- COL4A1 (collagen type IV alpha 1 chain): HANAC syndrome (ORPHA:73229, occasional)
- BRAF: Noonan syndrome with multiple lentigines (ORPHA:500, very frequent); Noonan syndrome (ORPHA:648, frequent)
- BTNL2: Sarcoidosis (ORPHA:797, occasional)
- BMP2: hemochromatosis type 1 (OMIM:235200); short stature, facial dysmorphism, and skeletal anomalies with or without cardiac anomalies 1 (OMIM:617877, 3/9)
- IVD: Isovaleric acidemia (ORPHA:33, very rare)
- SCNN1G: Generalized pseudohypoaldosteronism type 1 (ORPHA:171876, occasional); Liddle syndrome (ORPHA:526, very frequent)
- ELN: Supravalvular aortic stenosis (ORPHA:3193, very frequent)
- RAI1: Smith-Magenis syndrome (ORPHA:819, occasional)
- GTPBP3: combined oxidative phosphorylation defect type 23 (OMIM:616198, 1/12)
- ATP1A3: Alternating hemiplegia of childhood (ORPHA:2131, very rare)
- MT-ND2: Leber hereditary optic neuropathy (ORPHA:104, occasional); Leber hereditary optic neuropathy (OMIM:535000)
- RRM2B: Autosomal dominant progressive external ophthalmoplegia (ORPHA:254892, occasional)
- GYG1 (glycogenin 1): Glycogen storage disease with severe cardiomyopathy due to glycogenin deficiency (ORPHA:263297, frequent)
- HBB: Beta-thalassemia major (ORPHA:231214, very rare); Unstable beta globin chain variant disease (ORPHA:231226, very rare)
- SLC25A4: Autosomal dominant progressive external ophthalmoplegia (ORPHA:254892, occasional)
- SLC2A1: Alternating hemiplegia of childhood (ORPHA:2131, very rare)
- MT-CO1: MELAS syndrome (OMIM:540000); Leber hereditary optic neuropathy (ORPHA:104, occasional); Genetic recurrent myoglobinuria (ORPHA:99845, occasional)
- CLCN1 (chloride voltage-gated channel 1): Thomsen and Becker disease (ORPHA:614, very rare)
- MRAS: Noonan syndrome (ORPHA:648, frequent)
- MYH6: Familial isolated dilated cardiomyopathy (ORPHA:154, frequent); hypertrophic cardiomyopathy 1 (OMIM:192600); Atrial septal defect, ostium secundum type (ORPHA:99103, occasional)
- SCUBE3: short stature, facial dysmorphism, and skeletal anomalies with or without cardiac anomalies 2 (OMIM:619184, 1/14)
- ATP5PO: Isolated ATP synthase deficiency (ORPHA:254913, frequent)
- DMD: Familial isolated dilated cardiomyopathy (ORPHA:154, frequent); Duchenne muscular dystrophy (OMIM:310200); Becker muscular dystrophy (OMIM:300376)
- MT-ATP6: Isolated ATP synthase deficiency (ORPHA:254913, frequent); Leber hereditary optic neuropathy (ORPHA:104, occasional); Leber hereditary optic neuropathy (OMIM:535000)
- ACTN2: Familial isolated dilated cardiomyopathy (ORPHA:154, frequent)
- P4HA2: Giant cell arteritis (ORPHA:397, occasional)
- GNB5: GNB5-related intellectual disability-cardiac arrhythmia syndrome (ORPHA:542306, frequent)
- MT-TV (mitochondrially encoded tRNA valine): MELAS syndrome (OMIM:540000)
- TXNRD2: Familial isolated dilated cardiomyopathy (ORPHA:154, frequent)
- TTN: Familial isolated dilated cardiomyopathy (ORPHA:154, frequent); early-onset myopathy with fatal cardiomyopathy (OMIM:611705, 4/4)
- PEX2: Infantile Refsum disease (ORPHA:772, occasional)
- MT-TL2: MELAS syndrome (OMIM:540000); Alternating hemiplegia of childhood (ORPHA:2131, very rare)
- TOP3A: progressive external ophthalmoplegia with mitochondrial DNA deletions, autosomal recessive 5 (OMIM:618098, 1/1)
- SOS1: Noonan syndrome (ORPHA:648, frequent)
- SCN4A: Hyperkalemic periodic paralysis (ORPHA:682, occasional); Hypokalemic periodic paralysis (ORPHA:681, occasional)
- ABCC9: Familial isolated dilated cardiomyopathy (ORPHA:154, frequent)
- PEX3: Infantile Refsum disease (ORPHA:772, occasional)
- SLC40A1: hemochromatosis type 4 (OMIM:606069, 1/20)
- SLC25A20 (solute carrier family 25 member 20): Carnitine-acylcarnitine translocase deficiency (ORPHA:159, very frequent)
- PEX7: adult Refsum disease (OMIM:266500)
- SLC1A3: Alternating hemiplegia of childhood (ORPHA:2131, very rare)
- MT-TL1 (mitochondrially encoded tRNA leucine 1 (UUA/G)): MELAS syndrome (OMIM:540000)
- SDHC: Carney triad (ORPHA:139411, occasional)
- SALL4: IVIC syndrome (ORPHA:2307, occasional)
- HFE: Symptomatic form of HFE-related hemochromatosis (ORPHA:465508, very rare); hemochromatosis type 1 (OMIM:235200)
- HADHB: Mitochondrial trifunctional protein deficiency (ORPHA:746, occasional)
- RASA2: Noonan syndrome (ORPHA:648, frequent)
- SCN1B: Hereditary progressive cardiac conduction defect (ORPHA:871, frequent)
- RHOBTB2: Alternating hemiplegia of childhood (ORPHA:2131, very rare)
- KCNQ1 (potassium voltage-gated channel subfamily Q member 1): Jervell and Lange-Nielsen syndrome (ORPHA:90647, frequent)
- PEX26 (peroxisomal biogenesis factor 26): Infantile Refsum disease (ORPHA:772, occasional)
- POLG2: progressive external ophthalmoplegia with mitochondrial DNA deletions, autosomal dominant 4 (OMIM:610131); Autosomal dominant progressive external ophthalmoplegia (ORPHA:254892, occasional)
- TNNC1: Familial isolated dilated cardiomyopathy (ORPHA:154, frequent)
- PEX10: Infantile Refsum disease (ORPHA:772, occasional)
- MT-CO3: MELAS syndrome (OMIM:540000); Leber hereditary optic neuropathy (ORPHA:104, occasional); Genetic recurrent myoglobinuria (ORPHA:99845, occasional); 1 more
- ATP5MK: Isolated ATP synthase deficiency (ORPHA:254913, frequent)
- MT-ND6: MELAS syndrome (OMIM:540000); Leber hereditary optic neuropathy (ORPHA:104, occasional); Leber hereditary optic neuropathy (OMIM:535000)
- CITED2: Atrial septal defect, ostium secundum type (ORPHA:99103, occasional)
- TCAP: Familial isolated dilated cardiomyopathy (ORPHA:154, frequent)
- DNAJC30: Leber hereditary optic neuropathy (ORPHA:104, occasional)
- DOLK: Familial isolated dilated cardiomyopathy (ORPHA:154, frequent); DK1-CDG (ORPHA:91131, occasional)
- MGAT2 (alpha-1,6-mannosyl-glycoprotein 2-beta-N-acetylglucosaminyltransferase): MGAT2-CDG (ORPHA:79329, occasional)
- KCNE3: Hypokalemic periodic paralysis (ORPHA:681, occasional)
- ATPAF2: Isolated ATP synthase deficiency (ORPHA:254913, frequent)
- FLNC: Familial isolated dilated cardiomyopathy (ORPHA:154, frequent)
- RPL3L: Familial isolated dilated cardiomyopathy (ORPHA:154, frequent)
- SOS2: Noonan syndrome (ORPHA:648, frequent)
- PSEN2 (presenilin 2): Familial isolated dilated cardiomyopathy (ORPHA:154, frequent)
- TBX3: Ulnar-mammary syndrome (ORPHA:3138, occasional); ulnar-mammary syndrome (OMIM:181450)
- MT-ND4: Leber hereditary optic neuropathy (ORPHA:104, occasional); Leber hereditary optic neuropathy (OMIM:535000)
- GNAQ: Familial multiple nevi flammei (ORPHA:624, occasional)
- HLA-B: Giant cell arteritis (ORPHA:397, occasional); ankylosing spondylitis 1 (OMIM:106300)
- ASL (argininosuccinate lyase): Argininosuccinic aciduria (ORPHA:23, occasional)
- SPRED2: Noonan syndrome (ORPHA:648, frequent)
- MT-TK: MELAS syndrome (OMIM:540000)
- VEZF1: Familial isolated dilated cardiomyopathy (ORPHA:154, frequent)
- HLA-DRB1 (major histocompatibility complex, class II, DR beta 1): Giant cell arteritis (ORPHA:397, occasional); Sarcoidosis (ORPHA:797, occasional)
- TPM1: Familial isolated dilated cardiomyopathy (ORPHA:154, frequent)
- HJV: hemochromatosis type 2A (OMIM:602390)
- RBM20: Familial isolated dilated cardiomyopathy (ORPHA:154, frequent)
- FOXC2: Lymphedema-distichiasis syndrome (ORPHA:33001, occasional); lymphedema-distichiasis syndrome (OMIM:153400)
- CRYAB: Familial isolated dilated cardiomyopathy (ORPHA:154, frequent)
- ACADM (acyl-CoA dehydrogenase medium chain): Medium chain acyl-CoA dehydrogenase deficiency (ORPHA:42, occasional)
- LAMA2: Laminin subunit alpha 2-related congenital muscular dystrophy (ORPHA:258, occasional)
- RRAS2 (RAS related 2): Noonan syndrome (ORPHA:648, frequent)
- MT-CO2: MELAS syndrome (OMIM:540000)
- PCCB: Propionic acidemia (ORPHA:35, frequent)
- DSP: Familial isolated dilated cardiomyopathy (ORPHA:154, frequent)
- CRELD1: Jeffries-Lakhani neurodevelopmental syndrome (OMIM:620771, 1/1)
- GATA4: Atrial septal defect, ostium secundum type (ORPHA:99103, occasional)
- TBX20 (T-box transcription factor 20): Atrial septal defect, ostium secundum type (ORPHA:99103, occasional)
- NAA10: Ogden syndrome (ORPHA:276432, occasional); Ogden syndrome (OMIM:300855)
- LPIN1: Genetic recurrent myoglobinuria (ORPHA:99845, occasional)
- ATP1A2 (ATPase Na+/K+ transporting subunit alpha 2): Alternating hemiplegia of childhood (ORPHA:2131, very rare)
- NRAS: Noonan syndrome (ORPHA:648, frequent)
- SCN5A: Familial isolated dilated cardiomyopathy (ORPHA:154, frequent); Isolated atrial standstill (ORPHA:1344, frequent); Hereditary progressive cardiac conduction defect (ORPHA:871, frequent)
- NDUFS2: Leber hereditary optic neuropathy (ORPHA:104, occasional)
- SPECC1L: SPECC1L-related hypertelorism syndrome (ORPHA:1519, occasional)
- PRDM16: Familial isolated dilated cardiomyopathy (ORPHA:154, frequent); left ventricular noncompaction 8 (OMIM:615373, 1/3)
- ERCC8: Cockayne syndrome type 1 (OMIM:216400)
- PEX12: Infantile Refsum disease (ORPHA:772, occasional)
- VCL: Familial isolated dilated cardiomyopathy (ORPHA:154, frequent)
- COX7B: linear skin defects with multiple congenital anomalies 1 (OMIM:309801); Microphthalmia with linear skin defects syndrome (ORPHA:2556, frequent)
- MGME1: Progressive external ophthalmoplegia-myopathy-emaciation syndrome (ORPHA:352447, very rare); mitochondrial DNA depletion syndrome 11 (OMIM:615084, 1/6)
- RAF1: Familial isolated dilated cardiomyopathy (ORPHA:154, frequent); Noonan syndrome 5 (OMIM:611553); Noonan syndrome with multiple lentigines (ORPHA:500, very frequent); 1 more
- MT-ND1: MELAS syndrome (OMIM:540000); Leber hereditary optic neuropathy (ORPHA:104, occasional); Leber hereditary optic neuropathy (OMIM:535000)
- HLA-DPA1: Granulomatosis with polyangiitis (ORPHA:900, occasional)
- GNA11: Autosomal dominant hypocalcemia (ORPHA:428, frequent)
- LZTR1: Noonan syndrome (ORPHA:648, frequent)
- TNNT2: Familial isolated dilated cardiomyopathy (ORPHA:154, frequent)
- TAFAZZIN: Familial isolated dilated cardiomyopathy (ORPHA:154, frequent); Barth syndrome (ORPHA:111, frequent); Barth syndrome (OMIM:302060)
- ATP5F1D: Isolated ATP synthase deficiency (ORPHA:254913, frequent)
- BAG5: Familial isolated dilated cardiomyopathy (ORPHA:154, frequent)
- POLG: Autosomal dominant progressive external ophthalmoplegia (ORPHA:254892, occasional)
- HADHA: Mitochondrial trifunctional protein deficiency (ORPHA:746, occasional); mitochondrial trifunctional protein deficiency 1 (OMIM:609015, 2/17)
- TSPYL1: Sudden infant death-dysgenesis of the testes syndrome (ORPHA:168593, very frequent)
- CACNA1S: Hypokalemic periodic paralysis (ORPHA:681, occasional)
- ALDOA: Glycogen storage disease due to aldolase A deficiency (ORPHA:57, occasional)
- ATP5F1A: Isolated ATP synthase deficiency (ORPHA:254913, frequent)
- LDB3: Familial isolated dilated cardiomyopathy (ORPHA:154, frequent)
- MYPN: Familial isolated dilated cardiomyopathy (ORPHA:154, frequent)
- SGCD: Familial isolated dilated cardiomyopathy (ORPHA:154, frequent)
- TANGO2: Recurrent metabolic encephalomyopathic crises-rhabdomyolysis-cardiac arrhythmia-intellectual disability syndrome (ORPHA:480864, frequent)
- KCNE1: Jervell and Lange-Nielsen syndrome (ORPHA:90647, frequent)
- TTR: ATTRV30M amyloidosis (ORPHA:85447, frequent); ATTRV122I amyloidosis (ORPHA:85451, frequent)
- LMOD2: Familial isolated dilated cardiomyopathy (ORPHA:154, frequent)
- LMNA: Familial isolated dilated cardiomyopathy (ORPHA:154, frequent); Emery-Dreifuss muscular dystrophy 2, autosomal dominant (OMIM:181350, 33/33); Congenital muscular dystrophy due to LMNA mutation (ORPHA:157973, occasional); 2 more
- GSN: AGel amyloidosis (ORPHA:85448, frequent)
- CCND1: Von Hippel-Lindau disease (ORPHA:892, occasional)
- HRAS: Costello syndrome (OMIM:218040); Phakomatosis pigmentokeratotica (ORPHA:2874, very rare)
- PEX5: Infantile Refsum disease (ORPHA:772, occasional)
- OAS2: autoimmune interstitial lung, joint, and kidney disease (OMIM:621409, 1/1)
- SCNN1A: Generalized pseudohypoaldosteronism type 1 (ORPHA:171876, occasional); Liddle syndrome (ORPHA:526, very frequent)
- RRAS: Noonan syndrome (ORPHA:648, frequent)
- PEX11B: Infantile Refsum disease (ORPHA:772, occasional)
- PEX1: Deafness-enamel hypoplasia-nail defects syndrome (ORPHA:3220, frequent); Infantile Refsum disease (ORPHA:772, occasional)
- LEMD2 (LEM domain nuclear envelope protein 2): cataract 46 juvenile-onset (OMIM:212500, 14/19)
- TMEM70: TMEM70-related mitochondrial encephalo-cardio-myopathy (ORPHA:1194, occasional); mitochondrial complex V (ATP synthase) deficiency, nuclear type 2 (OMIM:614052)
- SDHB (succinate dehydrogenase complex iron sulfur subunit B): Carney triad (ORPHA:139411, occasional)
- AIP (AHR interacting HSP90 co-chaperone): Acromegaly (ORPHA:963, occasional)
- MT-TQ: MELAS syndrome (OMIM:540000)
- MT-TS2: MELAS syndrome (OMIM:540000)
- TMPO (thymopoietin): Familial isolated dilated cardiomyopathy (ORPHA:154, frequent)
- KRAS: Noonan syndrome (ORPHA:648, frequent)

Genes in whose patients this phenotype was looked for and not seen (6):
- JUP : Naxos disease (OMIM:601214, 0/5)
- NEXN : autosomal recessive dilated cardiomyopathy 2M (OMIM:621261, 0/1)
- RNU12 (RNA, U12 small nuclear): autosomal recessive spinocerebellar ataxia 33 (OMIM:620208, 0/6)
- RIGI (RNA sensor RIG-I): Singleton-Merten syndrome 2 (OMIM:616298, 0/11)
- TRPM4 : erythrokeratodermia variabilis et progressiva 6 (OMIM:618531, 0/18)
- TUBA4A (tubulin alpha 4a): congenital myopathy 26 (OMIM:621225, 0/1)
